# IRF1 K562 HG19 (part 1 of 2)

Organism: Homo sapiens
Source: ChEA3, ENCODE ChIP-seq library
Content: genes bound by the factor in one ENCODE ChIP-seq experiment

Putative targets (4214):
MDK BBS4 OSGIN1 SEMA7A IFT43 IDS OCA2 ZCCHC9 RPL10A MIR92B IL12RB1 INSIG1 HEXA SIRT4 SEPTIN11 TINF2 VPS26A ZNF345 ADNP2 OSBPL8 PARP9 SLC35A3 STYXL1 B3GALNT2 ZNF670
GNA13 ISG20 RBM17 TYMS RPL31 EIF4ENIF1 SPRYD3 RAB8B ELAC1 ICE2 RBCK1 SUV39H1 GAK RPS10 BIVM ATP1A1 MTFMT IPPK HCFC1R1 SBNO2 SF1 STMN1 SLC30A3 BAGE RMND5B
IFITM2 TBC1D20 MIER3 SOS1 ATR RPL26L1 FAM86FP MDP1 RAB21 RBP5 MOB3A ZBTB33 PSMD14 CFAP36 ARL13B LGALS1 RAP2C SPRYD7 EIF3E PSEN2 TMEM170A ZNF28 HRC CYCS POFUT1
FAM204A MINDY3 ARPC3 H1-5 EXOC7 EEF2 MMAA ANXA2P2 NEU1 MRM3 SNRNP48 ACOX1 CCDC71 ANKRD13C-DT KCNK5 CD46 LRP11 CCDC8 CUL2 ZNF350 ADAT1 BRD3 RBM22 ALG10 TAF11
ALDH18A1 H3C12 USP2 PCBP1 CDC42SE2 MTF2 CHD8 PTMA APTX RPUSD3 PLIN2 RPAP1 LUZP6 RAD51B KIF2C SMYD4 NAA38 THRAP3 GINS4 LDLR RFESD ZNF771 CEBPZ RPL11 CCDC93
BLZF1 ERV3-1 XRN1 ZFP36 SRRM2 ATP6V0E1 ZNF280D ITGB1BP1 TOR3A MCL1 STX18-AS1 RABGEF1 ZNF813 MYEOV CEP85 TMEM177 LINC00240 XRCC2 IL11RA CHST2 S100A13 KPNA1 NUDT6 CXXC1P1 HDAC1
PALB2 LARS2 KDM4B TMEM184B PURPL ARRB2 DNAJB1 MIPEP CLPB ZFAND1 RABEP2 PFDN1 IPO4 EIF4E2 FGFR3 RPS12 SSBP4 MBTPS1 GALNT12 ZNF788P MIR4674 CMAS EAF2 PIK3R3 PEX26
POLR1B ABCB7 RNASEH1-DT RAB33B NQO1 NCBP2 SLC35G1 ACAD10 INTS12 CAMLG COPS4 THADA AQP10 SFXN2 TSPAN17 ARHGAP5-AS1 ZNF778 MTX1 PSMA3-AS1 PA2G4 SCLY LENG1 ZNF749 BDNF-AS TRPS1
MIR3615 FLT3LG STX6 MIR4519 NOC3L GUSBP4 CHMP5 RPL39 UNC13B RB1 SLC15A4 METTL22 LINC00221 MAGOHB SLF2 NOB1 ZNHIT3 ICAM5 CKAP2 HSDL2 PKMYT1 CES2 TRIM44 SELENOW NRIP1
LRIG2 SERPINB9 CBFA2T3 CDC34 HPS3 TTC1 AP2A2 PSMB2 B3GALT4 TMEM147 TRAP1 TRIAP1 RBM23 YWHAE CNDP2 ZMYM3 ANKRD40 RBM7 SDF4 SIRT2 MAP2K4 ZSCAN9 FKBP4 CTU1 TEKT4P2
DIMT1 TCEA1 PRMT9 HIP1R FEN1 DDX59 DNAJC19 ZNF112 KTN1-AS1 ZNF17 IFI6 SGO2 MIR3190 HOXB3 WASHC5 POLR1F QTRT1 FAM13B UFD1 BECN1 FYCO1 BRMS1L RFX1 ARHGEF18 CRK
ZNF599 SHMT1 TLNRD1 ZKSCAN3 NFRKB CCDC124 LINC01530 DEPDC7 COX6B1 RBM8A PCSK9 TIMM44 PPP1R8 LMO4 CCDC169 VAC14 METTL1 BCAS4 NELFB GIGYF2 SH2D3A E2F2 CNOT8 VEGFA NDUFS8
PHB1 ZNF204P ROR2 PARP14 SRPRA TRIB1 CAPZA2 COQ8A UTP14A PPP2CB VAMP5 ZNF841 MNAT1 ZBTB24 LMBR1L POLR1G MKRN1 ZNF552 VWA8 DPYD CELF1 ACTR6 DCDC1 KIAA0753 TRMT61A
ZNF202 DUSP13B NADSYN1 PPIL1 CYFIP1 TPP1 APBB3 NUDT12 KLHL24 SNX29 CEP83 CERT1 FBXO31 SNX17 IMP3 NDUFB1 CCDC167 ELK4 ANKHD1 B9D2 ROM1 POMT2 BAK1 EIF2B3 RBL1
MRPL32 MCAM UBE2L3 DUSP10 PLAAT4 TONSL CMC4 MYL4 SPI1 FOXO1 YTHDC2 SELENOK GABRE TMUB2 CASC3 TTLL4 STRIP1 DRC2 NBN MIR4453 GPRASP3 ZNF23 ZNFX1 POM121C OTULIN
HNRNPH1 RPAIN COX16 CENPF GEMIN5 UBA3 RPE PRPF38B PGS1 PRR11 SYS1 MAF1 CPD PPFIA1 PHTF2 SPTAN1 INPP5E CHTF18 PTBP1 FSD1L KNL1 ERAP2 IL17RC VPS4B RBSN
MRPS27 RNF113A MCRIP2 MEF2A STAT2 GSDMB FLNB SHLD2 SAE1 ATP1A3 METTL2B OMA1 H3C1 TLR3 SSX3 ZNF766 CFAP263 RAB9A CTDSP2 CCDC15 CNPY4 VTRNA2-1 FLYWCH2 MRFAP1L1 REEP5
COG3 H2BC9 TMEM107 EML2 ZWILCH RSBN1L ZNF780A DNTTIP2 TRIP13 SINHCAF COG8 TET1 PDIA3 RPS4X USP53 TTI1 GADD45GIP1 CHCHD1 CDK7 VPS41 IDO1 TENT5C MIR623 MRPL50 ZZEF1
BLMH TGDS ATP5F1C CLASP2 ETF1 MYLIP CTSZ CCDC14 UBFD1 RNF41 MON2 ZNF765 ZNF785 REXO2 YIPF5 EXD2 ZBTB3 FRMD8 EAF1 FABP5P3 CCDC121 RAB40C ECH1 ABCA11P MON1B
EWSR1 GEMIN6 PDRG1 KLC4 CWC25 KIF24 NAPG PIH1D2 SC5D CT45A6 ZFP41 ZNF791 VPS53 PPFIBP2 NUDC RNASEL RALA CAVIN1 NKX3-1 SUCLG2 CYBA RBM5 PIGF HSPA1L USP6NL
EID1 GINS1 SNRPB2 CWC15 KIAA1191 PAPOLG SMG5 EDC3 NFATC2IP NBEAL2 MFHAS1 KANSL2 ZNF222 GSN ZNF669 PSPH SLC38A10 RASSF7 DCP1A PWP1 ZNF786 PLAA CHEK2 ATP2A3 OAS3
DRG1 IKBKG ADAT2 L3MBTL3 GTF3A CWF19L1 SNX9 PLA2G12A ELAC2 HSD17B4 KIDINS220 BRAF MICU2 MAT2A ZNF100 ZNF582 ARB2A BMP8A FIGNL1 MKRN3 ATRX WDR27 RPS5 CDAN1 ZNF248
TBC1D10A PSME2 CEP20 MEA1 CISD3 ZNF564 MAVS DTX3L PSMB4 RPS6 TSEN2 ZNF271P FUCA1 NCLN ZNF626 SLC44A2 LUC7L TCIRG1 KCTD20 UBE2Q2 FGF2 AGK TSC1 GEMIN8P4 SLC12A7
NUP93 PSPC1 SRSF1 WDHD1 SLC17A7 BNIP1 CRADD ZNF485 STIMATE-MUSTN1 SRSF4 ACBD6 ABLIM3 THOC1 PABPC4 IL15RA MICU1 BTD LRG1 NOL10 EIF3D VBP1 ATP5PD MIR4645 SREK1IP1 LRWD1
NDFIP2 TMEM128 ABI1 PSMA6 MRPS14 MRPS16 NAF1 TMEM126A ZNF611 GSTZ1 SNORD18B MLXIPL TMX2 FBXL9P TNPO3 ZNF257 CNBP MCM8 WDR7 SOCS1 ADAR ANP32B RNASEK HMGN2 UNC79
GPCPD1 GFER NUDT9 FDX2 NUB1 NDUFAF1 BUD23 PGBD4 ARFRP1 SUPT5H GK5 PMEL PSMC3 RPL37A SNORD12B PNKD PLEKHM3 MRTO4 MSTO2P TXNDC15 RNF114 ARHGAP23 LAP3 RNF19A AGFG1
CUEDC2 DNAJB6 PNRC2 HIPK1 GPALPP1 DYNC1H1 TARDBP AGO1 ICAM4 NUBPL SMARCC1 POLR2K PPP2R1B COA4 AP3B1 SLC25A53 WDR33 LEF1 SLC35B2 APOBEC3H MIR4738 NEMP1 SLC25A17 EFCAB6 RNF149
LDHB WBP2 SSR4 CASTOR3P SACK1G MIR3655 GAL CAV2 TOMM7 SMC6 SKA1 UGP2 IFIT5 QRSL1 CPNE7 BCKDK HACE1 BAIAP3 FKBP5 TATDN1 DDAH2 PON2 EXOC6B RLIM ZNF440
ACSF3 CDADC1 POGZ ZNF180 FAM86EP DARS2 SURF1 CDHR2 ZCCHC8 ACY1 WDR83 GRINA ATRIP ZNF148 CASP2 POLR2C LIN7B AKAP8 RPL41 PCLAF TMEM214 GUSB MIR1281 CCDC117 DLL4
MORN5 TNRC18 MOB1B GTSF1 ZNF614 MORN2 TNFRSF10A SAP30BP PLSCR1 TSEN34 ZNF223 ELOVL5 RNF130 HIRIP3 TJAP1 SLC25A5 KIF4A PRPF8 STARD3NL EMC2 ATP1B3 METTL13 ATP5IF1 ACBD3 HPS5
AACS ZNF675 TMEM35B PPA1 CYTH2 IRAK1 KBTBD7 GBF1 ISCU NCAPG RUBCN DDX18 ETAA1 BAZ1A TOR1AIP1 CRNDE PHF11 SNHG3 KRAS RNF121 KYAT1 UBE2D1 DZIP3 PDCD5 PPA2
LPIN1 TMEM222 LAMTOR3 MIR1248 CIRBP NUP98 RIF1 EIF2B4 GRK6 LRRC59 BST2 RNASEH1 WSB2 AMN1 YY1 N4BP3 SLC60A2 H2AC16 DPAGT1 SCARNA2 KDM5A POLRMT CMAHP GAR1 PRKRIP1
INCA1 DISP1 ZNF668 ZFP36L2 PRIM2 SOCS3 MYLK-AS1 FMO4 IFI35 CCDC25 MOGS BTF3 NDUFA6 ERF NFIA EHD1 CKAP5 RPS7 ITSN2 TUBB6 TERC BLOC1S6 PCNA SEPHS2 RAB3GAP2
RMRP SLC26A2 CRYBB2P1 ECM1 TSN GOLGA2 ULK1 WDR73 NCOA4 UBAP2L STXBP3 JPT1 CALM1 MIGA1 ZNF254 ZNF684 B9D1 PCNA-AS1 PNPLA3 XRRA1 DEPDC5 LEKR1 SLC25A44 THOC5 FBXO43
BDH2 RAD51AP1 MARCHF8 CCNH FANCD2 ORAI2 PTER D2HGDH ARF6 JUP TCEANC RWDD3 TMEM209 GFOD3P MRPL58 UEVLD MIR3928 WDR53 CERS4 GTF2H2C SNRPD2 TRAIP FBXW11 ETFDH ATF7IP2
CCDC28B COTL1 PPP2CA NLN EGFL7 KDM4D IFI16 ESF1 XRCC5 OPA1 STEAP1 PMS2P5 RPS10-NUDT3 TRIM33 HES1 DOP1A TMCO4 SNHG9 MAPK6 MED7 ERN1 RARS1 CALU CRY1 RPS25
TBX1 ATIC MIDN GCLC KLHL23 ZNF138 MRPS31 LSS HERPUD2 ARL2 AK9 ZNF432 CDK1 RABGGTB PGGT1B GFI1B RBM41 PPP5C ZNF593 EME1 ATOSB OXR1 CIAO3 SNORD28 BUD31
PFKM H2AC17 PICK1 OSGEP UBE3C SLC48A1 CCRL2 RANBP10 ATL3 DCBLD1 NXF1 CPSF6 MTERF4 SAXO6 ENTREP3 ZFP64 PTTG1IP HARS2 SNORD52 NAA20 NKAPP1 RAB8A FKBP3 PNPLA6 SEC22B
ZNF707 LIX1L ZNF431 DNAAF5 BORCS8-MEF2B TMED1 ZNF691 CANT1 ARX CD40 TMEM141 OSR2 KRT8 NUP210 ZNF783 EIF2AK4 GEMIN2 GIMAP2 GINS2 ALKBH4 RARS2 RHOBTB3 APOC1 QPRT MARS2
BTBD10 ESCO1 ANKRD46 BRCA1 ARMCX5-GPRASP2 DEPTOR AMZ2 TAX1BP3 ETNK1 ANKS6 KLF16 BTBD1 FN3KRP GTF3C6 LARS1 RRP7A DHRS11 EGLN3 PCNT ZNF746 EPHX2 STAT1 SCAMP2 TRAPPC2 GNB4
PPIE MTO1 UMPS TOR1AIP2 MFGE8 TUBGCP3 G2E3 PRPF3 GPD1L ZNF280A SAFB2 GPATCH3 GADD45B ADPRS MAGEC2 PGRMC1 BOLA3-DT PET117 TSC22D4 IDUA GTPBP4 B3GLCT SKIC3 ENPP3 NUP153
FYTTD1 SPAST PRPF38A SERHL2 RASA3 FRG1 TNFRSF12A GSS CAVIN2 MFN1 ZNF761 EIF3K SNHG11 SLC37A3 STIL BHLHE40 SUB1 KATNIP RPS21 HBQ1 UQCRH RWDD2B SLC25A36 EDC4 BPGM
PRRC2C BAGE2 TM2D2 PRAME SYT11 MIR4514 HASPIN MIR548AJ2 DPP3 WDR74 GGCX MRPL33 ARHGAP12 DHX40 SEH1L FIP1L1 SPSB2 STAT5B PQBP1 ACTN1 ZNF266 NOCT HSD17B10 RPS11 VTI1A
TENT4B KIFAP3 SERPINB1 EPAS1 SNX13 CSTF2 AP1S1 DBT CYP4V2 ZNF493 OR52N2 MBLAC2 E2F3 GPSM2 JMJD7-PLA2G4B GDAP1 NR2C2AP ABCA17P SECISBP2 TLE3 TOR1B LRCH3 RAB5A AIDA PIBF1
SNORD12C SPHK1 NPHP3 NPHP3-ACAD11 ZNF689 SLC25A22 H2BC13 MRPL44 ATP11B TRA2A ADAM15 MIR4515 VPS13D TEFM GANAB ZSCAN21 EIF2B1 PRPSAP2 DIAPH3 DYNC1I2 HINFP POLR2I SLC17A5 GTF2F1 PEBP1
BCL9L RPS6KA1 NKAP SH3GLB1 BFAR BLM SLC19A1 ITGB1 PTGER3 XAF1 DYNC1LI1 SDHAP2 TTC39B CD99L2 TADA1 SEC22C ENOX2 MFAP1 SETDB1 WFDC3 CUL1 SLC35E4 APRT SELENOO DTWD1
FNBP4 MYL6 TRAPPC11 MMD KLHL11 APBA3 UFM1 MTIF2 CPQ CSRNP2 TMEM14C MIX23 PRECSIT COQ10B CENPL POLR1C PCK2 VEZT MAP3K20 STX18 FBXL13 BCDIN3D VPS72 PMVK MRPL55
UBE2A ATG7 STRAP RPSA ZNF826P RPS13 CCDC136 EVI5 TIMCC PALS1 NUP85 EID2 SIAH2 PDIA6 NDOR1 MED28 MYB HEATR6 SDHD AKT1S1 UBXN2B MTERF3 ZC3HAV1 EML4 POLR2E
APOL6 FAM162A MED1 ATP7A RTL8C PLPPR2 GOLM2 XIST HNRNPA0 JKAMP DHFR ZNF41 KIF11 INPP5K RNF126 H3C13 TRIP4 KLHDC3 AUP1 CLDND1 AUH IFRD1 MX1 LTK GTSE1
EXOC2 MBOAT7 DDB1 NPRL3 VDAC3 DCP1B ZNF575 KLF3 SLC35A2 LY96 CLCC1 IL18BP SLC25A38 IFT56 RFC1 PDK1 PFAS LYRM7 ILK TTC14 SLC25A40 PRR14 ALDH9A1 ACTG1 LY6E-DT
UBE4B PSMD11 WDR20 DLST MIR1181 RPL24 ZNF25 NUF2 HSBP1 ELMO2 GMNN UBQLN1 GGPS1 GALE USP42 USP14 TMEM237 STX12 SYNJ2BP SRP68 GLCCI1 BIN3 SMURF2 H1-4 TBC1D9B
TXNRD1 TAF4B GSEC NSMF TTLL13 TFG TMEM87A IRF2BP1 HELLS HGS DCP2 CTSL POLR2G GCC1 ZNF708 DNAJC28 CRYBG1 KCNH8 NISCH TLR5 HCFC2 ROCK1P1 ZNF20 CTDSPL2 CNEP1R1
KCTD10 PIK3R4 SLC25A37 RAD1 AZIN2 ZNF638 TMEM94 BAGE5 ATP2C1 RCN2 SNORD27 TKT SKA2 TECPR2 UBAP1 TMEM67 MAN2A1 DHX36 COMMD9 HTT DHRS13 OTUD5 CSGALNACT2 SEM1 NECAB3
SPC25 MTMR2 SMARCAL1 STARD3 TIGD7 LRRC8B ZNF565 NR6A1 MAD2L2 TGOLN2 CEP44 PLD6 NDUFS3 SNHG10 ZBTB21 TMEM129 PDCD11 RPS20 TMEM60 SLC39A11 PSMB7 ZNF525 CPTP SIRT7 PSMB8
OBI1 MTFR1L DENND1B KRABD5 CORO1B BLOC1S4 VPS28 CBX4 UBE2L6 UPF1 CNOT2 ERLIN2 GRIPAP1 DNAJA3 SACK1D NAGPA SRSF10 NDST2 SLC35A1 TTLL1 MAGEC1 PSMA5 OGFR TSHZ1 ZNF211
SPDYC LMNA SH2D2A FPR3 CPSF2 SFSWAP NFX1 UHRF2 H4C8 TKFC CHRNA5 IKBIP HMGXB4 PLOD1 MRM2 TEX9 SLC26A11 GLRX3 POP7 ATG4C NAA80 SMAD5 SP5 DNAJC17 NADK2
ZNF93 FOXRED2 IL10RB CLUHP3 H1-10 JMJD8 CCDC34 UBXN10 CDNF DNAJC16 RBM4B MARCKSL1 RDH11 IDH3G P4HA3 TUBGCP6 ZSCAN12 SLC20A2 RBM18 PIGL GDAP2 NOTCH2NLA ZNF300 H2BC17 SIGLEC6
MED18 IFIH1 TIPARP AAGAB FBXO34 DEF6 SMG8 PIGY KIF16B EFTUD2 RHEBL1 ZNF468 DCTN5 VASP TRIM56 VPS37C LRRC61 TPCN2 ZNF646 FHL3 TOMM5 MAP2K7 MINDY1 MAK PES1
HM13 ISOC2 CHIC2 TRIM37 PAQR8 RNF31 ABT1 MYO1D KDM3B AQR STIMATE SERINC3 HMOX2 DDIT4 GALT EPB41L2 USP18 FCF1 CSKMT NEIL3 DENND5A SIVA1 WASHC2A EXOC1 ATG14
SLC68A1 USP32 CENPC PAK2 TMEM255B RASA2 LANCL1 MCEE CPEB3 ZC3H10 LRRC14 RPS24 EARS2 GLO1 NFE2L1 ZNF501 EED SLC7A6OS WDR3 CCZ1B CUL9 MRPS17 SORD RRAGB MINDY4
IFITM1 ATF6B GTF2H2C_2 CD84 PARL ZBTB37 CD37 PIGH BORCS5 HDAC7 WDR47 SCLT1 MRPL53 ZNF781 BUB1 ATP5MC1 IER3IP1 TRPC1 PSMA4 DYNC2I2 CCDC127 KEL ZDHHC18 MIF4GD DUSP5
TOR1A MIR4734 TRAK2 LBH CEMIP2 DHPS TTC7A NME1-NME2 TMEM59 ACOT13 CDC123 POLR2F NET1 RBAK FDPS IMPDH2 LZTFL1 DNTTIP1 MIR3610 ABCF2 SMG6 PRPF39 KDM5B TMT1B UBE2V2
NDUFA10 KLHL26 ANKRD37 HBD ZMAT2 EIF4G1 PEX11B AP4B1 ZNF878 RPL35 NFS1 DSTYK PAFAH2 PITPNM1 DNASE1L1 PDCL TTC28-AS1 ST3GAL3 KLHL17 PDK3 RTBDN PKD2L2 AHCYL1 EZR TBP
NDUFB9 NUBP2 TDP1 FOXP1 NOA1 GYG1 GPAM MIR2110 ANXA4 ZNF273 OAZ1 CHAC2 SLC35D1 BORCS8 TESC RPS6KC1 CENPK GGA1 PIGC APLP2 SYNJ1 HAUS4 NAT14 DGCR6 TUBB1
PIGP GLB1 TMEM229B MANEA ARID4B NUP188 FAHD2A AURKB GRB7 CPSF1 AP2S1 OSTM1 BYSL CCDC43 SGSH EIF3A NOL7 ZNF845 TGFB2 GTF2A1 ORC3 MALAT1 POU3F2 GUK1 ZNF324B
TTK GOLGB1 ETHE1 FEM1B HMGXB3 CDKN2C NDRG2 MELK RSAD2 RPL22L1 COX5A GMEB2 CYP2S1 NUDT16 SLC39A1 CTNNB1 PABPC1 NOP10 SNORD12 YJU2B RBM12 ZC3H14 USP15 FAM89A MAGT1
UBE2D4 THAP7 UBE2K PITPNA LIAS PPP1R2 METTL23 XYLT2 TRAPPC2L NFKBIA SLC52A2 KIAA1586 FBXL20 SLC66A2 TXNL4A MED21 SEC23A KBTBD4 RIGI BRK1 ERMAP SNRPA1 BBS1 ENTPD8 SMUG1
ZNF212 NHLRC3 SLC9A6 ZNF205 PRPF4 PRP4K GLI4 ARSK TMEM186 NDUFA7 H1-10-AS1 CCNB2 ATP6V1B2 XPO6 MED8 MCCC1 MIR3188 SLC37A4 ZNF816 ABHD4 EIF4B MPHOSPH10 RUFY4 YTHDC1 SOAT1
PATL1 SUN1 LCMT2 SPSB1 KLHL8 CNTROB AFMID MTCH2 RBM45 PGD DUSP3 RETREG2 HNRNPF PEPD PSMB6 PKP3 TLN1 LHFPL5 ATP6V0A2 ADSL ELMOD3 GLB1L MAN1A1 SRRT MPP3
NOL8 CYC1 ESD SSBP2 ME2 PIP5K1A IFIT2 ORAI1 USF1 EIF2D HAGH RPAP3 INO80B TTC12 CPNE1 ZNF136 CAB39L SRSF9 CDC37 TSPYL2 NTHL1 MARCHF5 PDSS2 ABHD8 SSR2
PTPN23 RILPL2 MAD2L1BP ANKHD1-EIF4EBP3 FABP5 COG5 AURKAIP1 SYDE2 THOP1 PIH1D1 MANBA RAD23A MIR638 METTL6 ZFAND6 OXA1L SAMD9 MSL3B RPS29 SNRPF ASL SPECC1L ZNHIT2 LRRFIP2 SNORD29
NUFIP1 DOLPP1 RNU4ATAC IFIT3 NAT10 IRF1 CR1L DDX21 EXOSC2 TP53BP2 ZBED8L CC2D1A SERHL SYNGR2 MT2A ANKMY2 GPR108 KDSR TTPAL CHAF1B BRIP1 CDCA3 ENTPD4 EIF5B EIF6
DHX34 METTL16 CTNS SYMPK CPPED1 FNIP1 EGF THOC2 SIN3A IMPACT MGAT4B DUS2 SESN2 STAT5A PCID2 SCFD2 TRAF6 PGAP2 DNMT3B CEP290 TERF2 EZH1 UBAC2-AS1 TOPORS MICAL2
UROD SLC43A3 ATP9B NAPB E2F6 PABIR2 DPH6 GCFC2 CA8 TMEM120B SLC25A13 NDUFA13 MRPL54 NECAP1 TMEM41B SLC46A3 CIAO2A RRS1 PPOX APPBP2 CCDC71L CYB5R5 HMGN4 SYNJ2 MRPS12
SNRPB FRA10AC1 ATP13A3 RPS8 EXOSC7 AGGF1 MRPL28 ZFYVE26 RETSAT ENY2 FBF1 SDHA KTI12 TAF1B MAP4 COX7C UBE2N TCTA FRS2 NECAP2 ACBD7 CAPG NR1H2 NOD1 UQCRFS1
CDC25C ZDHHC14 HIBADH TFIP11 SIKE1 ATP5MC3 SEPTIN7P2 ATP5F1D VMP1 TIPIN PNPT1 SELENOS PLCG2 KDM2A PHAX PARS2 TBC1D17 DNAJC2 AASDH GAMT ABCD1 GSTCD GLE1 TNFRSF8 UQCRQ
ZNF70 SPRYD4 ZRSR2 LRPAP1 MOCOS TFDP2 PIGN SECTM1 NAPA PIP4K2C USP19 PRORSD1P EPRS1 FBXL3 TCF25 MAP1LC3B CPNE8 RPLP0 ABHD2 ERRFI1 CSF1 DNAJC8 ITPRID2 BCL2L1 ZNF292
RANBP2 UIMC1 MUC1 SLC25A20 SAR1B NME1 TNFRSF1A OS9 ANTXR2 ITFG2 TXNDC9 POLL FBXW2 RAB7A SMARCD1 PRPF6 SLC25A4 FKBP1A-SDCBP2 CARHSP1 CTNNAL1 TMX4 RAB14 TMEM143 NDUFB10 PRKAB2
LYAR DTYMK NAT9 KHSRP SNHG5 SUCLG1 HELZ2 CCP110 POLR2J FTO SLC20A1 TRUB2 RPS28 MAP4K5 PDHB TP53BP1 BCL2L2-PABPN1 MIR663B KCNQ1OT1 ACADVL FAM120B ERCC8 RWDD2A PPP1R15B TUBGCP5
CUTA HMGCL GPAT4 MED10 SMOX CRYZL1 RPL38 H4C11 HDHD2 MRPS2 MIR4736 VPS8 RIOK1 KCNH5 STT3A COMMD2 ARHGDIA MLLT11 CARD9 NBR2 DRAM2 MTMR14 IDI1 ABCF3 HDLBP
ZNF621 PLS1 CABIN1 ATPAF1 CUX1 KLHDC2 CPS1 MRPS9 JMJD1C ZNF280B PTGR2 HPRT1 BCAT2 DDX24 PLPBP RPTOR TTLL5 NDUFAF2 ABHD3 FSCN1 POMP CALM3 RAD54L GEMIN7 POLQ
TSLIG3B ZNF83 NPHP1 VTA1 MRPS25 SEC63 CASP8 KAT7 UBA52 RNPEP SKIC8 CRLF3 LDLRAP1 NTPCR STK26 CT62 KLHL2 KXD1 SKP2 ELOC TNFSF10 GLS YIF1A ATXN7L3B EP300
ZNF275 CDC42EP2 GOPC TXNDC2 GTF2F2 PPIH KLHDC4 PPM1K OAT SPG7 ACLY GLMN PAQR3 ZNF143 RAB3B KIF23 RNF185 LPCAT3 ARFGAP3 TMPO WDR38 MAN2B1 SNORA81 YBX3 FBXL6
MED15 COPS6 ME1 AP1AR APEX1 NAPRT SRFBP1 XPOT PRIM1 SOCS4 GATA2 RNF26 SGPP1 ZNF43 NUDT3 AGPAT4 BPNT1 ZNF366 SERP2 PRPS2 FGF14-IT1 RTN4IP1 FANCG ATXN7L1 JMJD6
WDR89 COX19 SMC4 KRTCAP2 IFT25 NDUFAB1 GTF2A2 RASSF1 TMC8 NSMCE4A RAB24 SNORD49B COIL ORC5 RPL12 ARFIP1 LYPLAL1 TRMT10B GUF1 TEKT3 CLEC16A SRP72 LAMP2 ACVR1 BBS2
